Organism: Homo sapiens
Source: Enrichr library DSigDB
Set type: genes related to a drug: targets, kinase assay hits, perturbation signatures and literature links
Resource: http://tanlab.ucdenver.edu/DSigDB/DSigDBv1.0/

Genes (47):
ABCB1, ALDH1L2, AR, ARNT, ATM, BAX, BCL2, CASP3, CASP7, CCNB1, COX4I1, CREB1, CREBBP, CYP11A1, CYP11B1, CYP11B2, CYP17A1, CYP21A2, CYP2B6, CYP3A4, ELK1, ESR1, GDF15, GSTP1, HSD3B1,
HSD3B2, IFNB1, KCNH2, KCNK3, MT-CO2, NCOA1, NFE2L2, NOTCH1, NR1I2, NR3C1, PGR, PRKAR1A, PTGS2, RRM1, SERPINA6, SERPINE2, SHBG, STAR, TACC3, TGFB1, TP53, TRIB3

Set: mitotane CTD 00006344
